# aconitate hydratase activity

Organism: Escherichia coli K-12
Source: Gene Ontology annotations
Aspect: molecular function
Evidence codes: EXP inferred from experiment; IBA biological aspect of ancestor; IDA direct assay; IEA electronic annotation

Catalysis of the reaction: citrate = isocitrate. The reaction occurs in two steps: (1) citrate = cis-aconitate + H2O, (2) cis-aconitate + H2O = isocitrate. This reaction is the interconversion of citrate and isocitrate via the labile, enzyme-bound intermediate cis-aconitate. Water is removed from one part of the citrate molecule and added back to a different atom to form isocitrate.

Genes annotated directly (4):
- ybhJ (putative hydratase YbhJ): enables, IBA
- acnA (aconitate hydratase 1): enables, EXP PMID:10585860; IDA PMID:1838390; IDA PMID:7588761; IEA; 1 more
- prpD (2-methylcitrate dehydratase): enables, EXP PMID:11782506; EXP PMID:12473114; IEA
- acnB (AcnB): enables, IDA PMID:10585860; IDA PMID:8932712; IEA; IBA

Identifier: GO:0003994
Synonyms: aconitase activity
Parent terms: is a hydro-lyase activity
